Organism: Drosophila melanogaster
Source: Gene Ontology annotations
Aspect: molecular function
Evidence codes: IBA biological aspect of ancestor; IEA electronic annotation

Genes annotated directly (1):
- tun (tungus): enables, IEA; IBA

GO term: protein-N-terminal glutamine amidohydrolase activity
Catalysis of the reaction: N-terminal L-glutaminyl-[protein] + H2O = N-terminal L-glutamyl-[protein] + NH4+. This reaction is the deamidation of an N-terminal glutamine residue of a protein.
Identifier: GO:0070773
Synonyms: NtQ-amidase activity
Parent terms: is a hydrolase activity, acting on carbon-nitrogen (but not peptide) bonds, in linear amides; is a catalytic activity, acting on a protein
